GO term: regulation of post-translational protein modification
Species: Mus musculus
Database: Gene Ontology annotations
Description: Any process that modulates the frequency, rate or extent of post-translational protein modification.
Identifier: GO:1901873
Synonyms: regulation of post-translational amino acid modification; regulation of post-translational modification; regulation of posttranslational amino acid modification; regulation of posttranslational modification; regulation of posttranslational protein modification; regulation of PTM
Parent terms: is a regulation of protein modification process
Regulates: regulates post-translational protein modification
Child terms with annotated genes: negative regulation of post-translational protein modification (94); positive regulation of post-translational protein modification (136); regulation of protein modification by small protein conjugation or removal (237)
Aspect: biological process
Evidence codes: ISO sequence orthology

Genes annotated directly (2):
- Abca2 (ATP-binding cassette, sub-family A member 2): acts upstream of, ISO
- Golga2 (golgin A2): acts upstream of, ISO

Further genes annotated to more specific terms (241):
Abl1, Adgrb1, Ahrr, Aimp2, Akt1, Amer1, Angpt1, Arnt, Arrb1, Arrb2, Arrdc3, Arrdc4, Atg5, Atg7, Axin1, Bag2, Bag5, Bcl10, Bex1, Bex2, Bex3, Bex4, Birc2, Birc3, Birc5,
Birc7, Bmi1, Caml, Capn3, Cav1, Cblb, Cd300ld3, Cdc14b, Cdc20, Cdk1, Cdk5, Cdk5rap3, Cdkn2a, Cep63, Cep78, Chfr, Chp1, Commd1, Cops9, Crtap, Cry1, Ctnnb1, Cul3, Daxx, Dcun1d1,
Dcun1d2, Dcun1d3, Dcun1d4, Dcun1d5, Ddx3x, Derl1, Dnaja1, Dnaja3, Dnajb2, Dtx3l, Dysf, Egr1, Epas1, Epm2a, Fam107a, Fam170a, Fanci, Fancm, Fbxo2, Fbxo33, Fbxo4, Fbxo5, Fbxw7, Fgfr3, Flcn,
Foxf2, Fscb, Fyn, Fzr1, Gabarap, Gbp4, Gclc, Gnl3, Gnl3l, Gps2, Gsk3a, Gsk3b, Gtpbp4, Hamp, Hamp2, Hdac3, Hdac4, Hdac8, Herpud1, Hif1a, Hmg20a, Hmg20b, Hsp90aa1, Hsp90ab1, Hspa1a,
Hspa1b, Hspa5, Hspbp1, Huwe1, Inava, Isg15, Itch, Ivns1abp, Kctd10, Kdm1a, Klhl40, Laptm5, Lrrk2, Mad2l1, Mad2l2, Mapk15, Mapk8, Mapk9, Marchf7, Mastl, Minar1, Mta1, Mtbp, Mtor, Mul1,
Mycbp2, N4bp1, Ndfip1, Ndfip2, Ngf, Nhlrc1, Nlrc3, Nmi, Nod2, Nop53, Npm1, Nscme3l, Nsmce3, Nxn, Ogt, Otud4, P3h1, Pabpn1l, Park7, Parp10, Paxip1, Pdcd6, Pef1, Peli1, Peli3,
Per2, Phf23, Pias1, Pias3, Pias4, Pink1, Pinx1, Plaa, Ppia, Prickle1, Prkce, Prkcg, Prkn, Prmt3, Psmd10, Ptpn22, Pttg1ip, Rasd2, Rassf1, Rassf5, Rbx1, Rchy1, Rela, Ripk2, Rnf111,
Rnf180, Rnf40, Rpl11, Rpl5, Rps2, Rps3, Rwdd3, Sae1, Sash1, Senp2, Septin4, Sh3rf2, Siah2, Sirt7, Skp2, Sphk1, Spopl, Sprtn, Spry2, Spsb4, Sqstm1, Stk33, Stub1, Svbp, Tank,
Tbc1d7, Tcf25, Tgfbr1, Ticam1, Tm9sf5, Tnfaip3, Tnip1, Tollip, Traf7, Trib3, Trim21, Trim44, Tsg101, Tspo, Tspyl5, Ttc36, U2af2, Uba2, Ubb, Ube2b, Ube2d1, Ube2n, Ube2s, Ube2v1, Ube2v2,
Ube3a, Ubqln1, Ubxn1, Ubxn2a, Ufl1, Usp4, Usp44, Vcp, Vps28, Washc1, Wbp1l, Wdr48, Wfs1, Wnk1, Xiap, Zc3h12a
